Organism: Homo sapiens
Source: Harmonizome dataset HMDB Metabolites of Enzymes
Set type: metabolite
Association: protein-metabolite associations by manual literature curation
Measurement: association by literature curation

Genes (34):
- APOA1 (apolipoprotein A1)
- APOA4 (apolipoprotein A4)
- APOA5 (apolipoprotein A5)
- APOB (apolipoprotein B)
- APOC3 (apolipoprotein C3)
- APOE (apolipoprotein E)
- CD36 (CD36 molecule (CD36 blood group))
- CEL (carboxyl ester lipase)
- CES1 (carboxylesterase 1)
- CETP (cholesteryl ester transfer protein)
- CPT1A (carnitine palmitoyltransferase 1A)
- CPT1B (carnitine palmitoyltransferase 1B)
- CPT2 (carnitine palmitoyltransferase 2)
- DGAT1 (diacylglycerol O-acyltransferase 1)
- DGAT2 (diacylglycerol O-acyltransferase 2)
- LIPA (lipase A, lysosomal acid type)
- LIPC (lipase C, hepatic type)
- LIPE (lipase E, hormone sensitive type)
- LIPF (lipase F, gastric type)
- LIPG (lipase G, endothelial type)
- LPL (lipoprotein lipase)
- MGLL (monoglyceride lipase)
- MOGAT1 (monoacylglycerol O-acyltransferase 1)
- MOGAT2 (monoacylglycerol O-acyltransferase 2)
- MOGAT3 (monoacylglycerol O-acyltransferase 3)
- MTTP (microsomal triglyceride transfer protein)
- P4HB (prolyl 4-hydroxylase subunit beta)
- PLB1 (phospholipase B1)
- PNLIP (pancreatic lipase)
- PNLIPRP1 (pancreatic lipase related protein 1)
- PNLIPRP2 (pancreatic lipase related protein 2 (gene/pseudogene))
- PNPLA3 (patatin like domain 3, 1-acylglycerol-3-phosphate O-acyltransferase)
- PNPLA4 (patatin like domain 4, phospholipase and triacylglycerol lipase)
- SLC27A1 (solute carrier family 27 member 1)

Gene list: TG(18:3(6Z,9Z,12Z)/20:4(5Z,8Z,11Z,14Z)/20:3n6)
Link: http://www.hmdb.ca/metabolites/HMDB53113
